Disease: buphthalmos
Species: Mus musculus
Database: Rat Genome Database disease ontology annotations
Description: A hydrophthalmos characterized by early onset glaucoma in one or both eyes with elevated intraocular pressure, increased corneal diameter, and swelling of the globe and has symptom early vision loss, photophobia, blepharospasm, tearing, increased corneal diameter, increased corneal thickness, and enlarged globe. Buphthalmos is caused by severe congenital defects of the trabecular meshwork and anterior chamber angle that block aqueous outflow and raises intraocular pressure, leading to optic nerve atrophy and early vision loss.
Identifier: DOID:11211
Synonyms: GLAUCOMA 3A; GLC3; GLC3A; primary congenital glaucoma 3, A; primary congenital glaucoma 3A; simple buphthalmos
Parent terms: is a primary congenital glaucoma; is a hydrophthalmos
Evidence codes: IAGP association of genotype and phenotype; IMP mutant phenotype; ISO sequence orthology

Genes annotated directly (5):
- Cyp1b1 (cytochrome P450, family 1, subfamily b, polypeptide 1): IAGP from MouseDO; IMP PMID:12624268; ISO from CTD; 6 more | susceptibility, ISO PMID:10227395; ISO PMID:19597567; ISO PMID:20664688; 1 more
- Foxc1 (forkhead box C1): IAGP from MouseDO
- Frem2 (Fras1 related extracellular matrix protein 2): ISO from ClinVar PMID:25741868
- Ltbp2 (latent transforming growth factor beta binding protein 2): ISO from ClinVar PMID:19361779
- Tyr (tyrosinase): IAGP from MouseDO
